MES-SA
Homo sapiens, Harmonizome dataset GDSC Cell Line Gene Expression Profiles

disease: uterine sarcoma (Cell Line Ontology, CLO_0007677)

Set type: cell line
Association: gene-cell line associations by differential expression of gene across cell lines
Measurement: gene expression by microarray

High expression (192):
MYOT, RARB, CBLB, USP9X, SMPX, KERA, RAD51B, KAZALD1, MPDZ, SLIT2, FOXN3, PWP1, CRB1, KCNJ16, PPP3CA, TTC23, RPUSD2, GPD1L, EPYC, METTL8, DDX21, NFIB, MMRN2, UBXN4, DCN,
DNAJB14, DNAH9, FLRT3, KHDRBS1, SEC31A, SLC17A7, ZNF148, SCAF11, LRRC8D, SLC39A8, CD248, MYOC, DPH5, GLRB, BARD1, LPAR4, NLGN1, FXYD1, CYP26A1, KCNJ2, PPP1R12A, LOC284244, DICER1, GSG1, TOM1L1,
DNM3, NXPE3, TUG1, CCR1, EPRS1, GABRA2, NCK1, HOXC8, EYA4, PIK3C2G, EIF5B, PLAGL1, MLST8, GYG1, NIPSNAP1, KPNB1, SIKE1, ISYNA1, PPBPP2, MAP2K6, FAM120A, ATXN2, FTO, LIN28A, VPS13D,
RALBP1, TNPO1, NME4, CUTC, KAT6B, CCR10, MEIS2, SULT1A1, SPATA20, PDGFC, RPA4, SLC13A4, TKT, UBE3A, UTP18, HYMAI, ZFP36L1, GREM2, ALDH1A1, PTCD2, PES1, COX11, DIRAS2, SRP72, SPOP,
PTP4A2, NDUFS1, MTIF2, SLC5A3, ARMCX3, PTPRR, UBE2K, SNCG, NR2F1, AK5, RBM25, CARD9, TRAP1, SLITRK5, NAA35, FOXL2, MED14, NOLC1, ZNF638, EIF3A, RBFOX2, PAK1IP1, MON2, RAB11FIP2, MTDH,
REST, IRS1, SLC25A36, ASMTL, ATG12, TRIM33, ATP6V0A4, MTPAP, YY1, SETD5, SERPINH1, DIMT1, CAMK2D, GTPBP8, PRR5, DBP, RSAD1, CACNA1G, SSB, EP300, NAAA, APTX, SMARCD3, DNASE2B, LYPLA1,
RBMS3, ASXL2, PTGDS, RNF125, SULT1A2, USP4, SLC24A1, NEK1, CNOT2, LUC7L3, FGD1, CA11, RO60, HEMK1, NCOA3, MED1, MEOX1, MTR, APPBP2, PRPF40A, TMEM121, PIAS1, TCF4, ZSCAN31, SH3BGR,
PPAT, AHCYL1, VPS35, HSPB2, ARHGDIG, PTGER4, THUMPD1, MRM3, ADSL, KRAS, EPHX1, INO80B, AVPR2, TEK, OGFOD1, TXNRD1, DNAJC16

Low expression (107):
SEC61G CYB5R4 DPYD PCDHGA3 SAP30 PPIA KBTBD2 ACP2 PIGA NDUFA5 RSPH14 HYI MAPRE3 MKKS H2AZ2 NPR2 ITGA10 LSM8 POLR2J ADARB1 P2RY4 HDAC9 CDC40 OASL QTMAN
BMP2K LMBRD1 FAM3C PAM SELENOT CLCA1 SSTR2 ABL2 CAPZA2 EBP SPSB1 ZNF232 MTRF1L NRL COPG2IT1 SLC2A5 MINDY2 ZNF302 CHCHD2 PDK4 OSGEP RPA3 FLI1 CDKL3 HSF2BP
FUT4 CYP39A1 FRZB PSMC2 PSMA2 CPQ LAMB4 KCNMB3 POLR2J2 TBX5 POLM NELL2 CLEC16A AVL9 ZNF287 PTS SNX13 ACYP2 CEP162 KPNA5 INSR SLC4A4 COX17 GDPD3 HIVEP1
RHOBTB1 CASP5 CEACAM7 RASAL2 PAX8 LRAT TMX4 SCARA3 ARPC1A RGS16 SZT2 AHI1 NBEA RAPGEF5 REG1B MRPS17 LSM5 MTMR7 STAG1 SLC7A7 SOX30 PTK2B CDC50A TP53AIP1 IGFLR1
NPY5R HAO2 CD226 C1QTNF1 MED23 ZSCAN12 CTRL
